GO term: core-binding factor complex
Species: Canis lupus familiaris
Database: Gene Ontology annotations
Description: A heterodimeric transcription factor complex that contains an alpha subunit (Runx1, Runx2 or Runx3 in human) that binds DNA and a non-DNA-binding beta subunit (CBFbeta), and binds to a consensus sequence 5'-YGYGGTY-3' found in several enhancers and promoters; the beta subunit enhances the DNA binding of the alpha subunit.
Identifier: GO:0016513
Synonyms: CBF complex
Parent terms: is a RNA polymerase II transcription regulator complex
Aspect: cellular component
Evidence codes: IBA biological aspect of ancestor; IEA electronic annotation

Genes annotated directly (2):
- RUNX1 (RUNX family transcription factor 1): part of, IEA
- CBFB (core-binding factor subunit beta): part of, IBA; IEA
